Organism: Homo sapiens
Source: DGIdb

Targets (4):
- CYP2C19 (cytochrome P450 family 2 subfamily C member 19): DTC
- CYP2C9 (cytochrome P450 family 2 subfamily C member 9): DTC
- CYP3A4 (cytochrome P450 family 3 subfamily A member 4): DTC
- RGS4 (regulator of G protein signaling 4): DTC

Compound: RS-16566
